rDNA chromatin condensation
Aspergillus nidulans FGSC A4, Gene Ontology annotations

The process in which the chromatin structure of the rDNA repeats is compacted. In S. cerevisiae, condensation and resolution of the rDNA occurs during anaphase.

Identifier: GO:0070550
Synonyms: rDNA condensation; rDNA packaging
Parent terms: is a chromosome condensation; part of nucleolar chromatin organization
Aspect: biological process
Evidence codes: IEA electronic annotation

Genes annotated directly (2):
- ANIA_03451 (condensin subunit YCS4): involved in, IEA
- cdcA (phosphoprotein phosphatase CDC14): involved in, IEA
